candidiasis
Xenopus tropicalis, Alliance of Genome Resources disease annotations

An opportunistic mycosis that involves fungal infection of the mouth, throat, skin, scalp, vagina, fingers, nails, bronchi, lungs, heart and brain by Candida species, of which Candida albicans is the most common. Systemic Candida infections are usually confined to severely immunocompromised persons.

Identifier: DOID:1508
Synonyms: candidiases; disseminated candidiasis; moniliases; moniliasis
Parent terms: is a opportunistic mycosis
Child terms with annotated genes: chronic mucocutaneous candidiasis (5); vulvovaginal candidiasis (5)
Evidence codes: IEA electronic annotation

Associated genes (45):
- anp32a (acidic nuclear phosphoprotein 32 family member A): implicated via orthology, IEA based on Mapmodulin (Dme)
- anp32b (acidic nuclear phosphoprotein 32 family member B): implicated via orthology, IEA based on Mapmodulin (Dme)
- anp32c (acidic nuclear phosphoprotein 32 family member C): implicated via orthology, IEA based on Mapmodulin (Dme)
- anp32e (acidic nuclear phosphoprotein 32 family member E): implicated via orthology, IEA based on Mapmodulin (Dme)
- arf6 (ADP-ribosylation factor 6): implicated via orthology, IEA based on Arf6 (Dme)
- arf6.2 (ADP-ribosylation factor 6): implicated via orthology, IEA based on Arf6 (Dme)
- arpc5 (actin related protein 2/3 complex subunit 5): implicated via orthology, IEA based on Arpc5 (Dme)
- arpc5l (actin related protein 2/3 complex subunit 5-like): implicated via orthology, IEA based on Arpc5 (Dme)
- cct2 (chaperonin containing TCP1 subunit 2): implicated via orthology, IEA based on CCT2 (Dme)
- dhx36 (DEAH-box helicase 36): implicated via orthology, IEA based on Rhau (Dme)
- eif4e (eukaryotic translation initiation factor 4E): implicated via orthology, IEA based on eIF4E4 (Dme)
- eif4e1b (eukaryotic translation initiation factor 4E family member 1B): implicated via orthology, IEA based on eIF4E4 (Dme)
- eloa (elongin A): implicated via orthology, IEA based on EloA (Dme)
- fth1 (ferritin, heavy polypeptide 1, gene 1): implicated via orthology, IEA based on Fer3HCH (Dme)
- fthi (ferritin heavy chain 1): implicated via orthology, IEA based on Fer3HCH (Dme)
- fut3 (fucosyltransferase 3 (Lewis blood group)): implicated via orthology, IEA based on FutA (Dme)
- fut4 (fucosyltransferase 4): implicated via orthology, IEA based on FutA (Dme)
- fut5 (fucosyltransferase 5): implicated via orthology, IEA based on FutA (Dme)
- fut6 (fucosyltransferase 6): implicated via orthology, IEA based on FutA (Dme)
- fut6.2 (fucosyltransferase 6 gene 2): implicated via orthology, IEA based on FutA (Dme)
- fut7 (fucosyltransferase 7 (alpha (1,3) fucosyltransferase)): implicated via orthology, IEA based on FutA (Dme)
- fut9 (fucosyltransferase 9 (alpha (1,3) fucosyltransferase)): implicated via orthology, IEA based on FutA (Dme)
- hhex (hematopoietically expressed homeobox): implicated via orthology, IEA based on HHEX (Dme)
- LOC100485897 (alpha-(1,3)-fucosyltransferase 6): implicated via orthology, IEA based on FutA (Dme)
- LOC100497863 (galactoside 3(4)-L-fucosyltransferase): implicated via orthology, IEA based on FutA (Dme)
- LOC100497894 (elongin-A): implicated via orthology, IEA based on EloA (Dme)
- LOC100498016 (galactoside 3(4)-L-fucosyltransferase): implicated via orthology, IEA based on FutA (Dme)
- MGC75752 (uncharacterized protein MGC75752): implicated via orthology, IEA based on Fer3HCH (Dme)
- MGC76132 (Ferritin, lower subunit (Ferritin L)): implicated via orthology, IEA based on Fer3HCH (Dme)
- MGC79725 (MGC79725 protein): implicated via orthology, IEA based on Fer3HCH (Dme)
- nup43 (nucleoporin 43kDa): implicated via orthology, IEA based on Nup43 (Dme)
- prkd1 (protein kinase D1): implicated via orthology, IEA based on PKD (Dme)
- prkd3 (protein kinase D3): implicated via orthology, IEA based on PKD (Dme)
- ptx3 (pentraxin 3): implicated via orthology, IEA based on PTX3 (Hsa)
- rragc (Ras related GTP binding C): implicated via orthology, IEA based on RagC-D (Dme)
- rragd (Ras related GTP binding D): implicated via orthology, IEA based on RagC-D (Dme)
- sdhaf4 (succinate dehydrogenase complex assembly factor 4): implicated via orthology, IEA based on Sirup (Dme)
- sec13 (SEC13 homolog, nuclear pore and COPII coat complex component): implicated via orthology, IEA based on Sec13 (Dme)
- skp1 (S-phase kinase-associated protein 1): implicated via orthology, IEA based on SkpB (Dme)
- smap1 (small ArfGAP 1): implicated via orthology, IEA based on CG8243 (Dme)
- smap2 (small ArfGAP2): implicated via orthology, IEA based on CG8243 (Dme)
- smarce1 (SWI/SNF related BAF chromatin remodeling complex subunit E1): implicated via orthology, IEA based on Bap111 (Dme)
- tf (transferrin): implicated via orthology, IEA based on LTF (Hsa)
- trmt6 (tRNA methyltransferase 6): implicated via orthology, IEA based on Trmt6 (Dme)
- ubxn4 (UBX domain protein 4): implicated via orthology, IEA based on CG8042 (Dme)

Further genes annotated to more specific terms (10):
- il17ra (interleukin 17 receptor A)
- il17rc (interleukin 17 receptor C)
- mbl2 (mannose binding lectin 2)
- mapk8 (mitogen-activated protein kinase 8)
- cxcl8a.2 (C-X-C motif chemokine ligand 8a gene 2)
- cxcl2 (C-X-C motif chemokine ligand 2)
- stat1 (signal transducer and activator of transcription 1)
- LOC105947414 (adapter protein CIKS)
- cxcl8b.2 (C-X-C motif chemokine ligand 8b gene 2)
- cxcl8a (C-X-C motif chemokine ligand 8a gene 1)
